Organism: Homo sapiens
Source: Probes & Drugs

Targets (4):
- DHOD: inhibitor; biochemical pActivity 7.74; drug target
- DHODH (dihydroorotate dehydrogenase (quinone)): biochemical pActivity 5.62; cellular pActivity 5.52
- KCNH2 (potassium voltage-gated channel subfamily H member 2): biochemical pActivity 5.8
- PFF0160C: biochemical pActivity 7.52

Compound: DSM-265
